DLNP_96, allen brain
Homo sapiens, Human Reference Atlas ASCT+B tables

Located in: gray matter of forebrain
Organ: allen brain
References: Siletti, Kimberly et al. 2022. "Transcriptomic diversity of cell types across the adult human brain." bioRxiv. https://doi.org/10.1101/2022.10.12.511898; https://doi.org/10.1101/2022.10.12.511898

Gene markers (2):
LINC02008, HMGA2
